protein storage
Canis lupus familiaris, Gene Ontology annotations

The accumulation and maintenance in cells of proteins. Protein reserves can be accumulated during early developmental stages for mobilization and utilization at later stages of development.

Identifier: GO:0140089
Parent terms: is a nutrient storage
Aspect: biological process
Evidence codes: IEA electronic annotation; ISS sequence or structural similarity

Genes annotated directly (3):
- A0A8I3NCT1: involved in, IEA
- PADI6 (peptidyl arginine deiminase 6): involved in, IEA
- OOEP (oocyte expressed protein): involved in, ISS
